Organism: Candida albicans SC5314
Source: Gene Ontology annotations
Aspect: molecular function
Evidence codes: IBA biological aspect of ancestor; IEA electronic annotation

Genes annotated directly (3):
- ADK1: enables, IBA
- CAALFM_C700060CA: enables, IEA; IBA
- HBR1 (nucleoside-triphosphatase): enables, IBA

GO term: AMP kinase activity
Catalysis of the reaction: ATP + AMP = 2 ADP.
Identifier: GO:0004017
Synonyms: adenylate kinase activity
Parent terms: is a nucleoside monophosphate kinase activity
